Therapeutic Target Database, clinical trial target

Drugs by highest clinical status
Phase 3: Claudiximab; Zolbetuximab
Phase 1/2: RC118; CT-041
Phase 1: SKB315; TST001; AMG 910; ASP2138
Clinical trial: CAR-CLD18 T cell (car-t-cell-therapy)
Preclinical: BNT212

Function: Plays a major role in tight junction-specific obliteration of the intercellular space, through calcium-independent cell-adhesion activity.
Synonyms: UNQ778/PRO1572; Claudin18
Gene: CLDN18
Target: Claudin-18 (CLDN18)
